Curated gene-disease associations, DisGeNET
Organism: Homo sapiens

ACROMESOMELIC DYSPLASIA, MAROTEAUX TYPE: NPR2
ACTH Deficiency, Isolated: TBX19
ACTH Syndrome, Ectopic: POMC
ACTH-INDEPENDENT MACRONODULAR ADRENAL HYPERPLASIA 2: ARMC5
ACTH-Secreting Pituitary Adenoma: USP8, AIP, BMP4
ACTIVATED PI3K-DELTA SYNDROME: PIK3CD, PIK3R1, PTEN
ACUTE ALCOHOL WITHDRAWAL: MPDZ, ANPEP
ADAMS-OLIVER SYNDROME 2: DOCK6
ADAMS-OLIVER SYNDROME 3: RBPJ
ADAMS-OLIVER SYNDROME 4: EOGT
ADAMS-OLIVER SYNDROME 5: NOTCH1
ADAMS-OLIVER SYNDROME 6: DLL4
ADENOCARCINOMA, COLONIC, SOMATIC: RAD54L
ADH-Resistant Diabetes Insipidus: AQP2, AVPR2, PRKCA
ADIPONECTIN, SERUM LEVEL OF, QUANTITATIVE TRAIT LOCUS 1: ADIPOQ
ADIPONECTIN, SERUM LEVEL OF, QUANTITATIVE TRAIT LOCUS 2: ADIPOQ, ADIPQTL2
ADIPONECTIN, SERUM LEVEL OF, QUANTITATIVE TRAIT LOCUS 3: ADIPOQ, ADIPQTL3
ADNP-related multiple congenital anomalies, intellectual disability, autism spectrum disorder: ADNP
ADRENAL ADENOMA, SOMATIC: MEN1
ADRENAL INSUFFICIENCY, CONGENITAL, WITH 46,XY SEX REVERSAL, PARTIAL OR COMPLETE: CYP11A1
ADRENOCORTICAL CARCINOMA, HEREDITARY: TP53
ADULT SYNDROME: TP63
ADVANCED SLEEP PHASE SYNDROME, FAMILIAL, 1: PER2
ADVANCED SLEEP PHASE SYNDROME, FAMILIAL, 2: CSNK1D, ARHGDIA
AGAMMAGLOBULINEMIA 1: IGHM
AGAMMAGLOBULINEMIA 1, AUTOSOMAL RECESSIVE: IGHM
AGAMMAGLOBULINEMIA 2, AUTOSOMAL RECESSIVE: IGLL1
AGAMMAGLOBULINEMIA 3: CD79A
AGAMMAGLOBULINEMIA 3, AUTOSOMAL RECESSIVE: CD79A
AGAMMAGLOBULINEMIA 4, AUTOSOMAL RECESSIVE: BLNK
AGAMMAGLOBULINEMIA 5, AUTOSOMAL DOMINANT: LRRC8A
AGAMMAGLOBULINEMIA 6: CD79B
AGAMMAGLOBULINEMIA 6, AUTOSOMAL RECESSIVE: CD79B
AGAMMAGLOBULINEMIA 7, AUTOSOMAL RECESSIVE: PIK3R1
AGAMMAGLOBULINEMIA 8, AUTOSOMAL DOMINANT: TCF3
AGAMMAGLOBULINEMIA, X-LINKED, TYPE 2 (disorder): SH3KBP1
AHDC1-related intellectual disability, obstructive sleep apnea, mild dysmorphism syndrome: AHDC1
AICAR Transformylase Inosine Monophosphate Cyclohydrolase Deficiency: ATIC
AICARDI-GOUTIERES SYNDROME 3: RNASEH2C
AICARDI-GOUTIERES SYNDROME 4: RNASEH2A
